THAP12 (THAP domain containing 12)
Homo sapiens, ChEA3 tissue library, hematopoietic

Content: genes co-expressed with the factor in samples of this tissue

Co-expressed genes (300):
RPL7AP61, GPATCH11P1, VWA5B2, RP11-302B13.1, PRSS48, RP11-622A1.1, GNL2P1, RGS9BP, PSMD10P1, ZNF184, SLC25A5P1, AC110754.3, THAP12P7, RP11-504P24.5, CTB-133G6.1, CTC-498M16.3, LYSMD3, RP11-851M3.1, ARPP21, RPS29P12, RP11-368P15.1, CDAN1, ZNF28, U40455.1, SLC22A5,
ZEB2P1, CSPG5, EZH2P1, MYLIP, MMP28, PRCD, AC111200.7, ZNF112, PTMAP6, AC140076.1, INSIG2, KB-1410C5.4, THAP12P1, THOC2, TARS3, CATSPER3, RP11-45D17.1, PSMB3P2, RCHY1, LARP7P2, MRPS21P8, ZNF775, NF1P10, RP13-128O4.3, RP11-566F5.1,
ANGPTL5, NLGN3, RP11-2A1.1, ATP5MFP3, AC010150.1, CTD-2517O10.5, NAPB, ESS2, AC026348.1, ZRANB3, SDHDP1, MRPS21P7, BTBD7, NPAT, METTL21C, STK39, PDSS1P2, PABPC1P10, ZBTB21, ZNF678, FXR1, RIMKLBP2, PHF13, RP1-95L4.2, RP5-1021I20.4,
RP11-402J7.2, SNRPCP3, MCCC1, RP11-302B13.5, HERC2P3, MYL6BP1, ATL2, RP13-1056D16.2, RP11-476C8.2, POLHP1, MEGF11, RPL23AP96, WBP2NL, SH2D4B, BTBD8, TRAF6, VPS11, AP000347.4, RP11-403N16.5, BOD1L1, GPD1, AK6P2, AC111155.1, TRAM1L1, RP11-488C13.1,
RPL23AP16, RP2, LAPTM4B, COPS8P2, ZIM2, UBN2, PLEKHA5, CCDC22, TNNC1, RP11-136G2.1, RP11-325O24.1, DLST, OR2M1P, MTND1P33, RC3H2, RP11-492O8.1, RP4-654C18.1, LSP1P1, DONSON, PTAR1, FANK1, ABHD6, RP11-468E2.1, GPATCH11, FOXN3,
RP3-428A13.1, LA16C-306E5.2, GTF2IP4, PXMP2, NUDT13, MRPS14, R3HDM1, RP11-65E22.2, SLC16A14, MRPS31P2, H3P12, KRT8P13, TATDN2P2, AC015977.5, AC097523.3, RP1-172B20.6, COX6CP3, SHFL, DNAJC2, GS1-309P15.4, DGCR8, RP11-265G8.3, ANKH, TBC1D15, PHF14,
ADAM1A, ULK2, ST20, ATP5PDP3, RP11-200A13.3, WBP2P1, SPACA5, OR2G1P, ZNF616, EEF1A1P42, ENKD1, RPL31P3, RTKN, RP11-509M23.1, SLC39A9, PGLYRP4, C17orf58, OBI1, HMGN1P15, TMEM70, CTD-2033A16.2, ZNF239, RP11-443B9.1, MFSD1P1, RP11-169K17.2,
RP11-46I1.2, IL17C, TMEM229B, OR2M5, RPSAP62, LRP5L, TDRD7, RP11-397E7.2, RP4-777O23.3, IFIH1, REDIC1, YWHAQ, MSANTD4, HMGB1P16, PPP3R1, SETDB1, RP1-182O16.2, RP11-478B9.2, EID2, MT-ND4, CYLD, RP11-76H14.2, RP11-408P14.1, ANKRD10, MRPL3,
RP11-472B18.1, WDR27, FANCF, SLC35D1, CHORDC1, CTDSP2, HNRNPA1P14, EIF5A2P1, CHST11, ZFYVE9, RP11-29H23.5, B3GNT5, TMEM123, ZNF182, TSLIG2, CACNA1S, KHDRBS1, KARS1P3, ZG16, RP3-426I6.2, NCAPGP2, CSTF3, MYCBP2, WBP1, ATP2A2,
UBE2E1, SUMO1P4, NASP, DNAI2, SUPV3L1, VN1R12P, ZFTA, BTF3L4P3, BTBD1, RNF169, UBE2Q1, SLC4A1APP1, TNPO2, SNX16, RAB28P5, TTC32, TRBV23-1, PRSS45P, LMBR1, RPL19P1, RPS15P9, CCDC112, HFM1, SNX13, AC019050.1,
MKRN5P, ACBD3, RP11-813P10.1, NAT8B, TSC2, B3GNT2, RP11-729L2.2, RP11-346C16.1, RP11-545E8.1, RP11-404O13.4, RPL6, SELENOF, PYGO2, RP11-278C7.1, TPT1, RBP2, ACSM4, RPSAP59, RPL23AP44, TRAJ35, ELAVL1, LRRC37B, COL24A1, CD38, FAM149B1P1,
CAPSL, DUSP5, MTHFD1P1, RP11-231C14.6, H2AZP3, PPP2R2D, SF3A1, PA2G4P3, OSBP, RP11-738O11.9, GAPDHP59, CDC6, PHF10, MARVELD1, HECTD4, RP11-963H1.1, ITPRID2, SF1, RP5-1189B24.1, HNRNPA1P72, RRN3, MAP4K5, MTA1, DPP8, AC006116.22
